# embryonic/larval wrapping glial cell of the eye disc

Organism: Drosophila melanogaster
Source: Alliance of Genome Resources curated wild-type expression

Glial cell found among photoreceptor cell axons in the eye disc that wraps these axons as they extend to the optic stalk (Hummel et al., 2002; Edwards and Meinertzhagen, 2010). The wrapping glial cells are, in turn, surrounded and wrapped by surface glial cells (Hummel et al., 2002). These cells develop from precursors that migrate from the optic stalk into the eye disc and differentiate upon coming into contact with photoreceptor axons (Choi and Benzer, 1994; Hummel et al., 2002; Silies et al., 2007; Edwards and Meinertzhagen, 2010). Wrapping glial cells (of the eye disc) are associated with Bolwig's nerve, but do not wrap it (Silies et al., 2007).

Genes expressed here (8):
- bdl (borderless): (third instar larval stage, immunohistochemistry) PMID:27131624
- htl (heartless): (third instar larval stage, immunohistochemistry) PMID:19597479; (third instar larval stage, RNA in situ) PMID:19597479
- Ntan1 (N-terminal amidohydrolase 1): (third instar larval stage, in situ reporter) PMID:18045907; (third instar larval stage, in situ reporter) PMID:27131624; 5 more
- ptc (patched): (third instar larval stage, in situ reporter) PMID:17360775
- Pura (Puratrophin-1-like): (third instar larval stage, in situ reporter) PMID:31690598
- rau (rau): (third instar larval stage, in situ reporter) PMID:24194583
- stj (straightjacket): (third instar larval stage, in situ reporter) PMID:31690598
- sty (sprouty): (third instar larval stage, in situ reporter) PMID:24194583

Identifier: FBbt:00100521
Synonyms: embryonic/larval wrapping glia of the eye disc
Parent terms: is a larval retinal basal glial cell; is a glial cell of eye-antennal disc; is a embryonic/larval wrapping glial cell
